Disease: Epithelioid Leiomyoma
Species: Homo sapiens
Database: Rat Genome Database disease ontology annotations
Description: A relatively rare smooth muscle tumor found most frequently in the wall of the gastrointestinal tract, especially in the stomach. It is similar to other smooth muscle tumors but may become very large and hemorrhage and exhibit small cystic areas. Simple excision is almost always curative. (From Dorland, 27th ed; DeVita Jr et al., Cancer: Principles & Practice of Oncology, 3d ed, p1354)
Identifier: DOID:9005549
Synonyms: Epithelioid Leiomyomas; Leiomyoblastoma; Leiomyoblastomas
Parent terms: is a leiomyoma
Evidence codes: EXP inferred from experiment

Genes annotated directly (2):
- COL4A5 (collagen type IV alpha 5 chain): EXP from CTD PMID:17069596
- COL4A6 (collagen type IV alpha 6 chain): EXP from CTD PMID:17069596
